sucrose transport (GO:0015770)
Homo sapiens, miEAA, GO Annotations indirect mature

microRNAs (32):
hsa-miR-126-3p hsa-miR-126-5p hsa-miR-1264 hsa-miR-1277-5p hsa-miR-1301-5p hsa-miR-1304-5p hsa-miR-138-5p hsa-miR-1827 hsa-miR-190a-3p hsa-miR-203a-3p hsa-miR-2116-5p hsa-miR-218-5p hsa-miR-22-5p hsa-miR-32-5p hsa-miR-3616-5p hsa-miR-4635 hsa-miR-4677-5p hsa-miR-5011-5p hsa-miR-526b-5p hsa-miR-545-3p hsa-miR-548aj-5p hsa-miR-548f-5p hsa-miR-548g-5p hsa-miR-548l hsa-miR-548n
hsa-miR-548p hsa-miR-548x-5p hsa-miR-5691 hsa-miR-573 hsa-miR-6502-5p hsa-miR-6765-5p hsa-miR-6805-3p
